GO term: calcium-dependent protein binding
Species: Homo sapiens
Database: Gene Ontology annotations
Description: Binding to a protein or protein complex in the presence of calcium.
Identifier: GO:0048306
Parent terms: is a protein binding
Aspect: molecular function
Evidence codes: IBA biological aspect of ancestor; IDA direct assay; IEA electronic annotation; IMP mutant phenotype; IPI physical interaction; ISS sequence or structural similarity; TAS traceable author statement

Genes annotated directly (46):
- CPNE3 (copine 3): enables, IDA PMID:20010870
- TNNT3 (troponin T3, fast skeletal type): enables, IDA PMID:8987992
- FCN2 (ficolin 2): enables, IPI with MASP2 PMID:12421953; IPI with MASP1 PMID:12421953
- VPS37C (VPS37C subunit of ESCRT-I): enables, IPI with PDCD6 PMID:23924735; IEA
- RBM22 (RNA binding motif protein 22): enables, IPI with PDCD6 PMID:17045351
- S100A4 (S100 calcium binding protein A4): enables, IBA; IEA
- ANXA3 (annexin A3): enables, IPI with A2M PMID:15226301
- A2M (alpha-2-macroglobulin): enables, IPI with UniProtKB:E1BGJ0 PMID:15226301; IPI with ANXA1 PMID:15226301; IPI with ANXA2 PMID:15226301; IPI with ANXA6 PMID:15226301; 3 more
- SEC31A (SEC31 homolog A, COPII component): enables, IPI with PDCD6 PMID:16957052; IPI with PDCD6 PMID:17196169
- CLEC4M (C-type lectin domain family 4 member M): enables, IPI with UniProtKB:Q03463-PRO_0000278734 PMID:12609975
- PDCD6 (programmed cell death 6): enables, IPI with ANXA7 PMID:12445460; IPI with ANXA11 PMID:12445460; IMP PMID:14999017; IPI with SEC31A PMID:16957052; 10 more
- CABP1 (calcium binding protein 1): enables, IPI with UniProtKB:P54282 PMID:15980432
- PDCD6IP (programmed cell death 6 interacting protein): enables, IPI with PDCD6 PMID:18256029; IPI with TSG101 PMID:19520058; IPI with PDCD6 PMID:23924735
- STMN2 (stathmin 2): enables, IPI with CIB1 PMID:21215777
- ANXA2 (annexin A2): enables, IPI with A2M PMID:15226301; IEA
- CALM2 (calmodulin 2): enables, ISS (occurs in brain; part of negative regulation of calcium ion export across plasma membrane); IEA
- RAC3 (Rac family small GTPase 3): enables, IPI with CIB1 PMID:11756406
- ANXA11 (annexin A11): enables, IPI with PDCD6 PMID:11883939; IPI with ALG2 PMID:11883939; IPI with PDCD6 PMID:12445460
- VLDLR (very low density lipoprotein receptor): enables, IPI with UniProtKB:Q60841 PMID:10571240
- ANXA7 (annexin A7): enables, IPI with PDCD6 PMID:12445460
- ANXA4 (annexin A4): enables, IPI with A2M PMID:15226301; IPI with NFKB1 PMID:20237821
- S100PBP (S100P binding protein): enables, IPI with S100P PMID:15632002; IEA; IBA
- MASP2 (MBL associated serine protease 2): enables, IPI with MBL2 PMID:12421953; IPI with FCN2 PMID:12421953; IEA
- NOS1 (nitric oxide synthase 1): enables, ISS (has input ATP2B4) PMID:23549614
- CASQ2 (calsequestrin 2): enables, IDA PMID:15485681
- MBL2 (mannose binding lectin 2): enables, IPI with MASP2 PMID:12421953; IPI with MASP1 PMID:12421953; IPI with MASP1 PMID:18596036; IPI with UniProtKB:P0DTC2 PMID:35102342
- TNNI3 (troponin I3, cardiac type): enables, IPI with TNNC1 PMID:7957210
- MASP1 (MBL associated serine protease 1): enables, IPI with MBL2 PMID:12421953; IPI with FCN2 PMID:12421953; IPI with MBL2 PMID:18596036; IEA
- SNAP25 (synaptosome associated protein 25): enables, ISS (occurs in brain)
- SLC24A4 (solute carrier family 24 member 4): enables, ISS (occurs in brain); IEA
- S100P (S100 calcium binding protein P): enables, IPI with S100PBP PMID:15632002; IBA
- ANXA6 (annexin A6): enables, IPI with A2M PMID:15226301
- S100A11 (S100 calcium binding protein A11): enables, IDA PMID:10913138; IEA; IBA
- S100B (S100 calcium binding protein B): enables, IDA PMID:10913138; IBA
- SLC9A1 (solute carrier family 9 member A1): enables, IDA PMID:15035633
- PEF1 (penta-EF-hand domain containing 1): enables, IPI with PDCD6 PMID:27716508
- S100A6 (S100 calcium binding protein A6): enables, IDA PMID:10913138; IBA
- PLSCR3 (phospholipid scramblase 3): enables, IPI with PDCD6 PMID:18256029
- DMBT1 (deleted in malignant brain tumors 1): enables, TAS PMID:10485905
- VAMP2 (vesicle associated membrane protein 2): enables, ISS (occurs in brain)
- CD177 (CD177 molecule): enables, IPI with PECAM1 PMID:17580308
- CHP1 (calcineurin like EF-hand protein 1): enables, IDA PMID:15035633
- VPS37B (VPS37B subunit of ESCRT-I): enables, IPI with PDCD6 PMID:23924735; IEA
- ANXA1 (annexin A1): enables, IPI with A2M PMID:15226301; IEA
- TNNC1 (troponin C1, slow skeletal and cardiac type): enables, IPI with TNNI3 PMID:7957210; IBA
- TSG101 (tumor susceptibility 101): enables, IPI with PDCD6IP PMID:19520058

Genes annotated directly: enables, IEA (13):
- CPLX2 (complexin 2)
- WFS1 (wolframin ER transmembrane glycoprotein)
- SPACA9 (sperm acrosome associated 9)
- DDX5 (DEAD-box helicase 5)
- STX1A (syntaxin 1A)
- KCNIP3 (potassium voltage-gated channel interacting protein 3)
- CALM3 (calmodulin 3)
- CLN3 (CLN3 lysosomal/endosomal transmembrane protein, battenin)
- ANXA2P2 (annexin A2 pseudogene 2)
- CALM1 (calmodulin 1)
- SYT8 (synaptotagmin 8)
- SYT1 (synaptotagmin 1)
- SELP (selectin P)

Genes annotated directly: enables, IBA (18):
CRNN, S100A1, S100A10, S100A12, S100A13, S100A14, S100A16, S100A2, S100A3, S100A5, S100A7, S100A7A, S100A7P3, S100A8, S100A9, S100G, S100Z, SNTN

Genes annotated directly: enables, ISS (4):
STX2, NSMF, NRXN1, MYO1D
